Compound: CANNABIGEROLIC ACID
Species: Homo sapiens
Database: Probes & Drugs

Targets (5):
- TRPM7 (transient receptor potential cation channel subfamily M member 7): cellular pActivity 5.57
- DAGLA (diacylglycerol lipase alpha): cellular pActivity 4.52
- SLC6A3 (solute carrier family 6 member 3): cellular pActivity 5.41
- TRPM8 (transient receptor potential cation channel subfamily M member 8): cellular pActivity 5.88
- TRPA1 (transient receptor potential cation channel subfamily A member 1): cellular pActivity 5.12
